# cell development (GO:0048468)

Organism: Mus musculus
Source: miEAA, GO Annotations indirect mature

microRNAs (83):
- mmu-miR-1192
- mmu-miR-1199-5p
- mmu-miR-122-5p
- mmu-miR-124-3p
- mmu-miR-125a-5p
- mmu-miR-125b-5p
- mmu-miR-126a-5p
- mmu-miR-129-5p
- mmu-miR-133a-3p
- mmu-miR-144-3p
- mmu-miR-146a-3p
- mmu-miR-146a-5p
- mmu-miR-150-5p
- mmu-miR-155-5p
- mmu-miR-15a-5p
- mmu-miR-17-5p
- mmu-miR-181a-5p
- mmu-miR-1897-5p
- mmu-miR-18a-5p
- mmu-miR-1912-3p
- mmu-miR-1950
- mmu-miR-1a-3p
- mmu-miR-206-3p
- mmu-miR-210-3p
- mmu-miR-211-5p
- mmu-miR-26b-5p
- mmu-miR-27a-5p
- mmu-miR-290a-5p
- mmu-miR-292a-5p
- mmu-miR-29a-3p
- mmu-miR-29b-3p
- mmu-miR-3065-5p
- mmu-miR-3090-5p
- mmu-miR-30e-5p
- mmu-miR-324-5p
- mmu-miR-326-3p
- mmu-miR-329-3p
- mmu-miR-339-5p
- mmu-miR-340-5p
- mmu-miR-343
- mmu-miR-344d-3p
- mmu-miR-344e-3p
- mmu-miR-344f-3p
- mmu-miR-346-3p
- mmu-miR-362-3p
- mmu-miR-362-5p
- mmu-miR-369-3p
- mmu-miR-374b-5p
- mmu-miR-410-3p
- mmu-miR-425-5p
- mmu-miR-448-3p
- mmu-miR-449a-5p
- mmu-miR-466d-5p
- mmu-miR-466f-3p
- mmu-miR-466h-5p
- mmu-miR-466i-3p
- mmu-miR-466i-5p
- mmu-miR-466j
- mmu-miR-466k
- mmu-miR-466l-3p
- mmu-miR-466l-5p
- mmu-miR-466m-3p
- mmu-miR-466m-5p
- mmu-miR-466n-5p
- mmu-miR-466o-3p
- mmu-miR-467f
- mmu-miR-494-3p
- mmu-miR-495-3p
- mmu-miR-590-3p
- mmu-miR-598-3p
- mmu-miR-669a-3-3p
- mmu-miR-669a-3p
- mmu-miR-669f-3p
- mmu-miR-669i
- mmu-miR-669j
- mmu-miR-669m-5p
- mmu-miR-669o-3p
- mmu-miR-743a-3p
- mmu-miR-743b-3p
- mmu-miR-743b-5p
- mmu-miR-7b-5p
- mmu-miR-871-5p
- mmu-miR-9-5p
